immunodeficiency 11B
Rattus norvegicus, Alliance of Genome Resources disease annotations

A T cell deficiency characterized by defects in T-cell activation, increased IgE, eosinophilia and early childhood onset of moderate to severe atopic dermatitis that has material basis in heterozygous mutation in the CARD11 gene on chromosome 7p22.2.

Identifier: DOID:0111958
Synonyms: atopic dermatitis, elevated IgE, and eosinophilia; IMD11B; immunodeficiency 11B with atopic dermatitis
Parent terms: is a autosomal dominant disease; is a T cell deficiency
Evidence codes: IEA electronic annotation

Associated genes (1):
- Card11 (caspase recruitment domain family, member 11): implicated via orthology, IEA based on CARD11 (Hsa)
